Organism: Homo sapiens
Source: DisGeNET, curated associations
Class: Disease or Syndrome

Associated genes (5):
- DMD (dystrophin): score 0.80; CTD, GENOMICS_ENGLAND, ORPHANET, UNIPROT; 13 papers
- TGFB1 (transforming growth factor beta 1): score 0.31; CTD; 1 papers
- CD4 (CD4 molecule): score 0.30; CTD; 1 papers
- CCL2 (C-C motif chemokine ligand 2): score 0.30; CTD; 1 papers
- POSTN (periostin): score 0.30; CTD; 1 papers

Disease: Becker Muscular Dystrophy
UMLS: C0917713
